Transcription factor: DOF6 (AT3G45610) (part 1 of 5)
Species: Arabidopsis thaliana
Database: AGRIS AtRegNet

DAP-seq targets, PMID 27203113 (11932):
AT3G51620, GH9B8, SAMC1, AT5G20810, FATB, AT5G01720, AT2G14280, VEL2, AT3G62080, AT4G35987, AT3G12880, AT5G22760, AT4G17940, FD3, ZIFL2, SPX3, NDL1, GAD3, AT4G00940, AT1G21730, UMAMIT16-psi, AT5G22610, UBC8, GGR, AT1G29041,
AT4G02055, AT4G02100, MKK4, OTS2, AT5G65900, AT4G03285, AT5G43910, KOM, AT5G57130, AT2G25070, AT5G25630, AT1G61795, AT1G50380, AT4G04750, KLCR3, AT1G23390, AT2G30020, AT2G18410, AT5G44680, AT5G55860, AGL72, AT3G17290, AT5G11900, NEK5, AT1G22190,
AT2G32970, SAUR36, HCF153, WNK2, URH1, XBAT35, AT1G26950, AT1G71690, EMB2769, IIL1, AT1G16760, IQD29, DAC, RABG3c, AT1G30470, AT3G48344, MIR402, SDN1, CLE21, NUDT20, AT5G26090, AT3G52920, AT2G23710, AT4G37295, AT3G01810,
AT1G65481, AT4G38760, ROXY2, AT5G16590, AT2G22426, LCR69, AOS, BAG5, AT1G11915, ASF1B, WOX7, DPA4, ABCD2, AT1G58460, AT1G27710, AT5G53360, AT3G04590, SWI2, WAVH2, CNGC17, HEMG2, AT1G72700, KT2, U2.6, WOX4,
KEA1, FHY3, CRR42, AT1G06340, AT4G14530, AT1G75460, BRI1, AT3G30718, AT1G73580, AT1G59910, AT2G24140, AT1G16630, AT3G62270, SPL4, AT3G02910, AT1G17390, AT5G40300, AT4G00651, AT3G28925, AT3G10330, FUT3, AT4G20430, AT3G10760, AT4G26290, AT2G37600,
AT1G16620, AT1G43730, AT3G24420, AT5G41550, AT4G07780, AT3G56760, AT1G33950, GRX480, ABA3, OFP5, AT5G44150, AT1G77600, AT3G23390, SUP, AT5G42360, AT5G53990, SUB, XIH, AT4G12115, AT4G14358, SUS6, AT3G10915, AT4G08760, AT4G00910, AT3G13800,
AT4G08275, AT4G02410, AT1G07473, AT1G70280, AT5G38310, AT1G65180, AT1G07550, AT3G07273, AT1G22720, EMB2758, AT5G03620, AT5G10950, AT5G09876, PPX1, AT1G63170, AT1G36330, AT5G36223, AT3G44717, AT5G07940, AT3G12730, AT2G17140, AGL42, AT1G12790, CHR5, AT4G29370,
TBL8, AUG7, AT1G69170, AT5G51880, AT3G59070, RHA2A, NPGR1, ATHB54, AT4G12060, CYP706A6, NRPA1, AT2G01220, AT1G40470, ERF4, ERF104, CRK39, AT1G76954, ARF16, AT5G57840, AT1G80120, AT5G26233, AT5G28160, AT4G25835, AT2G33170, TROL,
AT3G45820, RHA1, AT4G22960, AT2G13146, AT5G38210, ORTHL, AT2G18140, BRG3, HUA2, AT5G55100, FQR1, HDG11, AT4G11320, DRB3, AT5G60530, MUB1, AT1G67350, AT4G29020, AT1G43020, AT1G17940, AT4G10201, AT1G13820, AT5G48490, AT3G13350, AT2G13705,
AT2G03770, AT5G55896, AT3G06840, AT5G38510, AT2G32210, RBCS1B, AT1G11070, AT4G03370, GOS12, AT5G03750, AT4G23870, AT1G04445, CEL2, RL4, AT2G04650, 5PTase14, CYT1, AT3G60790, AT3G03000, AT5G25470, AT4G24290, AT1G58055, HB30, ZAC, AT1G62766,
AT-HF, GLIP5, AT1G68350, AT5G22090, AT2G39210, BGLU15, AT3G17850, AT2G11870, AT3G56160, AT3G45190, AT5G38720, AT4G14330, UCNL, DFL1, AT1G34660, AKR4C8, HCF164, AT5G32654, XTH11, SRF7, OFP16, AT3G06390, AT4G31010, PP2-B12, AT4G32020,
GRF4, NAC083, ATXR2, GUT1, ILL6, AT5G26710, AT5G37872, AT1G09660, PBP1, AT2G03500, AT2G02700, QUL2, AT5G49110, AT1G10020, AT4G08262, AT2G20555, AT2G28080, AT5G26848, AT2G30362, AT4G27435, IDD12, UGD2, AT5G25840, AT5G58000, AT3G57400,
AT5G28470, UBC30, AT5G48970, AT2G39280, AT1G11950, EDA36, AT5G66500, COL9, AT5G16567, PUB23, AT5G61345, AGL95, TPS9, AT4G17650, AT5G15280, PIL2, AT1G35960, AT1G35490, AT2G43530, AT1G36070, CYCT1;2, HB24, AT4G38100, AT2G43871, AT3G14431,
PPI2, AT3G23270, AT1G54440, AT3G27968, HDA05, CSLA03, CRK11, AT5G58160, AT1G04340, AT4G10480, AT1G70790, AT2G27460, AT4G05470, AT4G17070, AT1G28510, AlaAT1, CLE26, CHLI1, AT1G37113, AT3G62070, AT3G46700, AT5G08010, AT1G33070, NST1, AT5G02960,
AT2G14900, AT5G20820, AT4G21240, AT1G72430, OFP9, MIR413, AT4G21250, LPPepsilon1, KAN, NF-YB12, AT4G22758, AGP24, AT4G16560, TGG1, AT5G14130, AT2G01410, TRM9, PTAC9, AT3G58000, RHB1A, WOX8, AT3G20015, RUXF, ASL1, MRH6,
AT1G47930, AT1G30760, AT2G32240, AT5G43180, AT3G42590, AT5G56040, AT2G33550, 3BETAHSD/D1, AT1G18850, BGAL14, AT5G25280, AT3G12850, AT3G46875, LEA, IQD5, APO2, AIG1, CSLC5, RIN2, Toc90, AT3G46360, AT2G45820, AT1G54410, AT5G36240, AT2G17060,
AT1G64890, AT1G74750, RBL10, NCBP, AT2G27610, AT3G62200, AT1G65870, AT5G37980, AT5G12350, AT2G45530, AT5G07330, AT4G17390, Prx37, AT3G56720, AT4G06569, AAR3, ADR1-L2, AGL65, AT2G18670, AT1G47465, AT5G38170, AT3G60910, AT2G43450, AT2G40200, AT5G56530,
AT5G11970, AT3G11230, NPG1, AT3G25719, AT2G16015, AT3G56810, AT3G11490, AT3G01175, IQD19, AT5G30060, AT1G08800, AT1G67870, AT1G65080, AT5G35470, AT3G03440, AT4G30500, APRR6, AT3G05500, MES7, AT4G20970, PUB39, AT2G25790, RR20, CKS, AT5G56890,
AT3G48195, AT1G57690, AT1G73610, AT5G54920, AT5G11600, ACD6, AT3G28350, AT4G11950, PIP1;4, AT2G15325, AT3G58630, AT5G15740, AT1G24030, BAP2, AT2G16385, ABCG23, NF-YC9, AT3G44370, AT1G30070, AT3G33080, MSI3, AT2G05930, AT5G38760, AT2G33707, ELF3,
AT1G04501, AT3G06610, AT1G68490, AT4G31460, ERA1, LTI30, SUS1, AT1G13370, AT5G56220, AT2G46910, TLP7, AT4G24050, WRKY41, TGA1, APC8, AT5G52820, AT2G16730, MPK7, AT4G16750, AT1G14686, AT5G39520, ALDH3H1, AT4G17580, AT5G45230, AT4G00872,
AT4G12580, AT3G28400, AT2G44430, AT2G16410, AT3G06530, AT2G03240, AT5G06790, AT1G77750, AT1G14450, ABCG37, GOA, AT4G32175, APD1, AT1G34160, AT3G61610, AT2G27505, ERL2, AT5G55870, AT1G56620, GSO1, PMEPCRF, AT4G14305, PEN1, Cpn60beta3, AT3G07500,
AT1G55210, AT1G13930, AT2G30060, AT5G28535, DELTA-OAT, AT5G17600, LCR47, AT3G54500, ARO4, AT3G27800, AT5G54148, ACR9, AT3G46720, LOV1, CSTF77, AT2G19340, AT2G30960, AT1G27120, AT3G07540, AT3G51560, NSH5, AT1G56480, FUT4, AT4G38730, AT3G03770,
AT4G37860, AT3G02890, AT3G22520, AT5G28240, IDD1, MYB48, AT5G52990, AT5G08695, EULS3, AT5G16300, AT5G30520, CSP3, AT5G51610, AT4G23380, AT4G19670, AT3G47890, CW14, AT1G71828, AT5G41190, CCS52A2, AT4G30990, AT1G20540, ACS9, AT5G38010, AT3G51250,
AT3G24130, GLUR2, AT1G04030, AT4G01975, AT2G46100, tny, WOX13, NRT2.4, AT1G76940, AT5G64950, AT5G65660, AT1G63320, RIP4, IDD11, AT1G11700, TIM44-2, ERF14, PAPP2C, AT5G48605, AT3G31320, AT2G04620, RING, PMEPCRA, TIL1, AT4G40080,
AT3G13672, AT3G30212, ROPGEF5, IREG1, AT1G68552, ArRABA1h, AT5G16360, AT3G27680, NAC001, AT3G16230, AT4G04340, GRF3, IPT2, AT1G15130, AT3G25670, AT4G15700, DXPS3, AT3G12900, RIN4, AT1G38185, AT2G39430, AT1G22065, AT5G15300, AT1G52990, AT5G33270,
AT4G10190, AT4G08430, AT3G52710, UCP2, AT4G06583, GID1A, LpxB, SmD3, AT1G04000, ATG8F, AT5G67550, NEK1, ENODL15, AT5G65687, AT3G47570, AT2G07780, NLA, TPS7, AT3G02370, AT2G39360, ABF2, SS3, AT2G28540, AT5G18600, DME,
AT3G43623, AT5G03590, AT3G45430, AT5G37795, IDD16, AT4G11170, HXK3, CaS, AT5G37360, AT5G08450, EMB2423, PDE337, IDL5, NAC036, AT3G57220, CRK40, EMB2753, AT2G44920, AT3G48970, DEL1, AT1G61575, AT5G20100, MCT1, AT1G26940, AT5G40690,
AT1G35840, AT4G14380, AT2G40020, AT4G12423, MYB70, AT2G34360, AT5G62960, AT2G36340, AT3G26511, LPAT2, ACT8, XTH26, AT1G73390, BRX, SEC, AT5G63710, GPX5, AT1G35365, AT5G35910, H2AXA, AT5G06470, AT1G61850, AT1G36406, MIR394b, AT2G35970,
AT1G05990, AT5G26770, AT2G45630, AT4G36580, AT4G26020, AT3G26380, KEA2, PMH1, AT1G73875, AT5G46580, AT5G04480, AT5G63190, EMB2771, AT2G13300, TFIIS, AT5G47030, AT5G64880, AT4G07408, AT2G06760, AT1G46840, AT4G09640, AS1, TLL1, BUBR1, AT4G36750,
TRM14, AT5G38096, UMAMIT15, AT3G58560, AT4G19510, AT3G49790, ABCG25, AT1G60230, AT5G56570, AT5G04120, AT5G06370, AT3G14580, AT3G15470, AT1G68920, SPL, RAP2.7, ABCA7, MSP2, AT4G10150, AT2G14060, AT2G22520, AT3G48275, AT1G12650, GGH1, GPX2,
AT4G30090, AT4G26390, AT1G25500, P4H5, AT5G17960, AT1G25320, AT4G08092, AT1G19160, AT5G07360, AT5G36930, ABO3, AT5G41980, AT2G03933, UBP8, AT1G69950, AT3G29792, AT2G18876, AT4G09360, AT5G65650, MIR159a, AT3G27329, CYP708A1, AT3G28960, AT2G27160, emb1579,
AT3G42796, AT4G17660, PK1B, AT5G54206, AT3G15040, AT4G36430, AT3G51710, J2, FLS3, AT1G58561, MYB32, AT3G08762, AT3G43820, ATXR6, SC3, MIR831, APR1, NHO1, WRKY54, AT5G50460, LOG5, AT3G43572, AT4G32340, AT5G45950, AT5G57181,
AT3G49650, DGS1, AT5G67040, AT3G57720, AT3G18930, AT5G67090, AT1G56460, AT5G24840, LEW1, SUR1, TAP38, AT5G58530, BAM1, AT1G32670, MIR395e, E12A11, KP1, MFP1, PHB, AT1G19115, Tic62, AT2G32795, PR-1-LIKE, MEE38, REM22,
ATC, AT2G23950, AT5G65170, AT5G25415, ILL3, NET2D, AT3G29796, WRKY57, NAC074, AT5G46620, MOL1, AT4G13450, AT5G02740, SPX1, GLR1.1, AT5G52890, TGA3, AFP3, PHB7, Fes1A, AT4G26180, OPT3, AT3G27220, B120, AT1G42430,
FUM2, AT2G07550, NDB1, UNE10, AT2G46250, AT5G18590, AT5G47830, AT1G69910, AT1G08125, AT4G22940, AT5G48620, WRKY35, AT1G59453, IAA2, UBP22, AT1G75980, ABIL3, MUB4, AT4G17000, HAB2, ARCK1, KIN10, AT3G29633, AT1G19470, AT2G29020,
AT2G23720, STK, AT5G25500, EIF4A-2, AT1G17680, AT1G01840, AT5G01090, KAT1, AT1G09250, INT4, AT4G05523, AT5G61490, AT1G76400, LACS1, PLDEPSILON, AT3G29515, AT4G38810, RHA3B, AT2G28140, AT3G13120, GolS1, AT1G20270, AT1G21500, AT4G06491, MIR166f,
AT1G49560, AT2G25482, AT3G14860, AT5G46660, CSD2, AT5G45790, AT4G26950, AT2G10735, AT1G35370, AT4G09300, AT3G02610, AT4G22485, ELF5A-1, AE7, AT1G58390, AT5G26630, AT1G35900, AT5G35200, LCR23, AT1G36950, AT5G42250, AT3G11250, RPL9, AT3G46480, AT3G32940,
AT3G13225, PP2-A13, AT1G41860, AT5G14160, RHD1, AT5G37130, AT2G02880, HDA7, MBD9, AT1G22600, AT2G39320, AT3G28315, AT1G76600, CLE20, AT4G37690, AT4G36470, ARR11, AT3G54940, LCR48, AT2G10802, LpxK, QRT2, NUP155, AT2G13463, AT2G16592,
AT1G42580, AT4G17245, ESC, AT5G41540, AT3G17190, AT5G48290, AT2G32190, AT1G27180, AT1G10850, AT3G05470, AT2G35880, AT5G57625, AT3G19390, AT4G03063, RALFL19, AT5G04980, ARO1, AT5G18310, AT2G36700, AT1G31990, PUR ALPHA-1, AT1G20240, AT5G11780, AT3G27610, GL3,
AT4G29240, AT5G44065, CRLK2, RGF8, BCA6, ATK2, SADHU3-1, SMT2, AT3G62820, AT4G02660, HDA9, AT3G19460, AT1G66650, HIR1, ICL, AT1G80870, ABCG12, AT3G43490, ATSERAT3;1, AT1G70470, AT4G24820, AT2G33520, AT1G14460, CB5LP, AT2G27750,
RNR1, AT5G26080, AT3G52240, AT3G21680, AT5G40750, RTFL15, AT4G10320, AT2G13510, TRM8, AT4G19112, AT2G31141, AT5G58300, AT4G02320, MIR319b, KCS9, AT3G11964, AT5G24313, RL3, AT1G36880, AT4G04953, AT5G41750, AT5G50350, AT5G16550, AT2G31390, ACD5,
AT3G32360, BGLU3, AT2G19572, EFS, AT5G23370, AT5G61680, SKS6, AT1G23050, AT5G49700, CBF4, ABCG34, AT4G00905, WIH2, KOB1, AT2G43340, D27, AT1G80170, AT1G23530, HSBP, AT2G38070, HISN6B, CLC-C, AT3G58720, AT5G01335, AT3G16060,
AT4G02620, AT3G23080, HVA22D, AT1G63835, PGP10, AT3G48180, AT2G19440, YSL8, AT5G22200, AT3G62110, AT3G57950, AT4G21170, AT1G16550, AT1G36510, AT5G57670, SNZ, VIP5, AT5G09463, AT3G08600, AT3G23600, AT4G06508, AT2G47120, FBA4, AIR9, PUP5,
AT4G10300, AT1G15860, AT3G42316, AT1G79640, AT5G03490, AT3G28157, AT2G36885, AT4G27415, AT3G43652, RBL2, AT3G21620, AT2G01710, AT2G04340, AT1G68907, AT1G76580, AT3G58660, AT1G78910, AT1G10690, AT2G03110, AT5G35615, VIM2, AT2G11135, AT3G52470, AT4G20390, AT4G06632,
AT3G09010, AT1G57777, GlcNAc1pUT1, AT2G21340, AT4G08230, ATFP8, AT1G62130, AT4G38215, TOC1, AT3G44440, AT4G29640, AT4G04316, AT4G19160, EXPB2, AT5G55150, GDCH, AT5G04380, MYB58, AT4G13400, PTL, IMB1, AT5G05650, DAR6, AT1G07690, PAD4,
MGH3, AT2G07716, AT3G50340, AT1G50100, AT5G15640, AT4G17440, AT1G64140, AT5G01250, AT4G23340, MYB43, SAP130a, AT4G24060, SRS6, TH1, AT4G30940, ATTPPA, CYP84A4, AT5G42420, AT4G26490, AT5G02580, AT2G18780, WRKY62, AT1G07480, EDS16, ZFP8,
CDT1B, AT5G02050, AT5G62910, AT5G20181, AT1G42924, AT3G11310, IAA15, ORP4C, PUB25, AT2G27850, AT5G50020, AT5G25050, NOV, AT5G27037, AT1G65240, WRKY15, AT3G02360, AT3G17570, AT4G03180, AT1G78265, AT4G28650, AT5G15270, GONST1, AT5G53480, ARGAH1,
AT1G06450, AT1G55700, AT5G25410, Z-ISO, AT4G12760, AT1G80220, AT1G32030, AT1G45160, DREB26, TRM17, AT4G37100, WAG1, MYB51, AT4G11560, AT1G62050, ACR4, AT1G71710, AT3G23245, MPK17, AT3G42806, CDKC;1, AT5G06043, AT1G67750, AT1G48400, AT2G16180,
AT4G20730, CYP705A12, FRS10, NDT1, AT2G44010, AT3G01690, AT2G46600, BAM3, AT1G70340, MYB22, BZO1, AOC3, EHB1, AT1G79870, AT5G58610, AT5G02890, AT5G03380, AT5G13181, CAX7, TTA1, AT5G11027, AT5G41760, RABA1f, AT4G04255, AT5G48110,
AT5G48530, AT2G16240, AT5G64650, LTPG2, AT3G05741, AT3G26750, AT1G71300, CDF1, RUS6, AT1G33110, AT2G39630, AT3G57160, AT4G35025, HB23, SMO2-2, AT3G04550, AT5G04320, AT5G07040, AT3G24150, MAPKKK16, AT1G17500, AT2G43795, AT1G51340, EXPA9, AT1G12630,
CYP709B1, AT3G59680, AT5G44306, AT1G02110, AT4G13442, AT5G44585, AT4G27640, AT1G52820, AT4G10490, AT3G22410, AT4G09130, HKL1, AT2G04115, SK32, PSI-P, AT1G21530, AT2G13690, AT4G21500, AT1G20070, AT2G43230, EXPA15, AT1G54820, PIP5K1, AT1G67250, AT3G27025,
GID1B, RPL, AT1G28920, CNGC14, AT1G21475, AT3G29650, AT3G05858, MYB50, AT1G01080, AT2G34740, AT2G25975, AT2G19850, AT1G63770, FUG1, AT1G11060, AT2G35680, AT1G51990, DIN11, AT1G16750, GLX1, KNAT6, AT5G09770, AT2G05020, AT1G31935, AT5G56460,
AT2G17930, SPS1F, AT1G79240, AT2G42450, POLH, AT4G14345, AUR1, AT3G44605, AT5G22310, mMDH1, AT5G46080, AT3G30703, ARF10, SK21, AT1G05640, AT2G07470, HB21, AT3G03456, AT3G02120, ATLP-1, AT2G06770, AT1G76840, AT5G54850, AT3G62050, AT3G30737,
AT5G09755, AT5G06180, PPa1, AT1G23940, EBF1, ESP1, AT4G24265, AT4G10140, BRCC36A, AT3G28850, AT5G44400, AT1G51350, AT2G18810, AT3G24542, AT5G67350, DER1, AT5G41800, ERD2B, AT3G05160, AT3G02840, AT4G17310, PRXQ, ER, ATH9, AT1G49475,
AT5G40040, AT5G35207, AT2G27980, AIR3, AT5G03140, RS40, ATCTH, LURP1, ATG8B, AT4G35240, MYB55, SAPX, MYC2, AT4G03020, AT3G49210, AT1G66900, ERCC1, AT2G25310, AT1G69160, PPC3, AT5G18770, BGLU17, ATSYP24, AT2G07687, TINY2,
AT3G28370, AT5G50011, SWEET6, AT4G39195, MEE21, AT4G33150, AT4G23350, AT3G31310, AT1G47400, LOG2, AT4G22790, PUB17, ATSMC2, AT5G61670, BIN2, AT3G57030, AT3G13226, AT3G20730, GCS1, AT1G75920, ADA2B, CYP706A1, BRD4, AT5G47060, AT1G17744,
AT1G12423, ABI5, AT2G15830, AT2G30380, TADA, AT5G06570, AT5G14011, YSL5, AT1G22250, AT1G70944, NAC014, AT1G52300, AT5G04045, RGF4, ATRBP45C, BEH3, CYCD1;1, RBOH F, AT4G31410, AT1G17930, SCPL9, bZIP2, CTR1, MAG1, AT1G33230,
AT1G62270, NAC103, AT3G32031, ACYB-2, AT2G13900, EFE, LCR6, CYP78A5, PLA-I{gamma}1, UMAMIT45, AT5G15950, ELF4-L3, AT3G30580, AT4G36440, AT5G21940, AT4G27980, AT1G61105, MT2B, AT1G04770, AT3G49640, SYP23, ATHB-15, AT5G03445, AT5G35753, NIMIN1,
AT2G15750, BGLU29, AT1G53120, CEN2, AT3G56130, AT1G55615, AT3G43870, EDA10, AT1G35255, AT4G13730, AT2G06750, AT1G49360, AT2G22320, AT4G09440, AT3G56408, AT1G33900, AT3G22040, CNGC12, AT1G58070, AT4G32140, AT5G26582, AT2G43500, PDE338, AT5G42323, KAN2,
ATHM2, AT3G27400, AT1G28160, AT3G58920, AT5G49945, AT4G07800, AT4G08530, AT3G24080, NF-YC7, AT3G11385, AT1G62310, TPD1, SEP2, MAML-4, AT5G45120, AT5G67200, AT2G47390, AT1G30090, AT3G29187, AT4G03824, AT3G62400, AT4G24200, Tic20-I, AT1G31319, AT3G42390,
CLV1, AT5G51490, FMO GS-OX1, AT1G33250, BRXL1, QWRF8, ASHH4, ARF17, AT2G28480, NUC, AT1G54070, EDA11, MAPKKK5, SNI1, AGL17, EDA5, AT5G07800, BGAL12, CYP705A4, AT1G10140, AT3G58330, DOF2.4, CIPK8, AT1G71866, VHA-A2,
AT1G32280, RGP5, GATL3, AT2G39860, AT3G11830, CID12, AT4G02690, AT5G01950, AT5G20860, AT1G35710, AT4G27240, AT2G35345, ATNTT2, AT3G14075, AT5G37330, MNS2, AT4G00880, AT2G28970, AT1G14910, ATL2, bZIP44, AT1G55475, AT2G40995, AT4G22440, AT3G21010,
AT1G31730, FBA5, AT3G63050, NSP1, pPLAIIIbeta, SYTB, ILR3, AT3G23172, AT5G18990, MIR773a, AT2G20613, AT1G53645, AT5G08520, AT5G27902, AT1G15620, AT5G49465, AT5G52430, ELIP1, AT4G05595, AT1G33680, AT4G11040, SPL12, ALL1, PRX52, AT5G56100,
MYB105, AATP1, AT1G31983, MLO13, AT1G74940, MIR395f, AT2G22730, LOL1, AT3G23760, bZIP, VDAC4, AT1G49580, AT3G20300, AT1G76770, CBSX6, Pol{lambda}, SUT2, AT5G24060, AT5G59732, MYA1, IQD6, ALPHA-SNAP2, AT3G33172, AT1G41820, AT3G42830,
XTH16, AT1G74790, AT2G37050, DGK6, AT5G16680, AT3G57350, AT3G03330, PRP39-2, AT3G43900, AT1G61150, AT3G15720, AT4G02090, CIA2, NRT1.8, PTAC4, AT4G25692, GRP16, AT2G15045, AT2G02640, AT5G64735, VPS11, GTL1, TRM20, AT3G16190, NET1C,
AT5G19250, AT5G49525, AT4G12640, AT2G22482, RCI2A, NET1B, AT1G42310, SZF1, AT5G43830, AT5G62576, AT3G02590, AT3G58140, RGD3, AT1G15290, AT5G64343, AT1G73660, AT2G19790, FRD3, VHA-A1, KNAT3, ERF53, AT5G29624, ABCG28, LIL3:1, AT2G22160,
HOS1, AT1G70250, AT4G08032, AT5G32569, PBB1, AT4G31330, AT5G42053, AT1G33817, AT5G60670, SMG7, AT5G03580, AT5G36300, EX1, EMB2794, AT2G38350, AT5G06830, AT1G43897, AT1G20550, DPBF2, TOC120, SYP111, NAC088, ATMYC1, SCPL51, AVA-P4,
TCL2, PSK5, AT2G15900, SAM-2, EDA12, AT5G22530, AT4G06548, CSD1, AT2G18920, MGT7, AT4G20095, AT1G61890, AT2G39980, KCR1, AT5G04500, CSY3, AT1G47946, AT5G49680, AT5G10455, TIM44-1, AT1G53430, AT4G14165, AT2G46535, AT4G19520, AT3G02070,
AT5G33200, AT4G03920, ABCA8, AT1G51910, AT5G19430, emb2170, DBP1, AT2G22070, AT2G25430, BAT1, CSLA02, AT4G35080, AT5G53740, AT1G24212, LCR27, ZFN3, AT1G51520, AT2G30766, TRM25, AT1G18270, AT4G11790, MEF20, AT1G67328, BBX13, emb1138,
PHYC, AT1G73620, GALS2, AT1G16960, PLP6, AT1G50020, AT3G48550, AT5G23027, AT5G15815, AT1G56553, AT5G17000, AT2G37980, AT3G44230, AT4G06636, AT1G56210, JAL34, CPZ, AT3G51930, AT5G40630, AT1G02470, PE11, AT1G62421, AT5G03705, ARF11, AT1G55100,
RLP29, GF14 PHI, AT4G02860, AT4G11160, OFP7, TT7, SCPL49, CSLA01, AT1G36970, AT5G23250, HEB1, MAP65-7, IPT9, SBI1, DWF4, KCS7, AT2G19803, AT5G28230, AT5G23350, AT1G68935, ACLB-2, CHX12, AT1G12930, AT2G21860, SURF1,
AT3G43575, AT2G24791, Hop3, AGL90, AT3G53560, TCP4, PTAC14, RIF10, AGT3, AT2G10990, EXPA13, AIL6, AT1G61920, AT2G02060, AT1G23000, UBQ10, GH9A4, AT3G25190, UBQ8, AT5G54569, AT3G05910, AT4G37240, AT4G39750, AT1G68080, AT4G08695,
ROPGEF2, AT4G06572, TPX2, AT3G48960, MPK15, IMPA-6, NRT2.6, KCS5, AT3G50620, AT2G12440, PEI1, AT3G29820, ABCG42, AT2G37130, AT1G72490, AT5G46530, TRE1, CPK28, AT2G48020, AT2G46630, CYP707A2, mtLPD2, AT1G01660, TT8, FLP,
AT1G80130, AT1G09575, AT1G76994, AT1G30340, MIR834, CLT2, AT3G14100, DGK7, AT5G21900, EXO70H5, HIPP21, AT2G37520, PIP2;5, AT1G16022, ATB' DELTA, AT1G77765, AT1G14345, AT5G53420, AT5G13770, AT1G78020, AT5G26610, AT3G02390, AT4G13960, AT2G13116, EMB1467,
AT2G42310, AT5G47510, FAD3, AT1G80020, AT3G05327, SPL10, AT1G51860, AT5G24155, AT4G10200, AT5G46417, KMS1, ESL1, AT1G60060, PDF2.1, AT5G16880, RGL2, ACR11, GEX1, TET7, AT1G05140, C4H, CLE18, AT3G23370, AT5G54520, AT5G01740,
AT3G19680, AT1G67530, SUE4, CYCA1;1, AT1G17495, AT3G56590, TOPP8, SCPL27, NF-YC3, AT4G07720, SCR, AT5G23820, MNS3, AT1G78930, AT1G43660, GLT1, PHYB, RIC6, FBS2, NF-YB7, AT3G26910, AT2G46890, AT4G12334, AT2G36440, AT3G05600,
RGE1, TBL35, CRK38, HMA4, PUT2, CER7, AT3G49060, LSD1, BBX17, AT3G30710, AT1G66245, TOM20-3, AT4G05060, AT4G00467, AT4G25280, AT5G51410, AT4G13500, MYB49, AT1G34250, AT1G55800, HAM1, AT2G27270, AT2G11600, AT1G68810, AT3G53950,
AT1G09050, AT1G48900, AT2G18220, AT2G41705, AT1G13310, AT2G39960, AT4G10390, AT1G65150, AT4G02340, AT3G21338, AT1G73380, AT3G28280, AT1G21990, AT3G26040, AT5G38437, AT4G13990, AT3G57460, CAD3, AT4G01180, AT2G27500, RALFL12, HMA5, AT1G67640, AT5G42660, AT3G28580,
DPB, AT3G44274, CalS7, WAVE2, EFR, AT5G01849, SIGC, AT4G08750, CCD7, AT3G26935, HAG2, AT3G03460, MAP70-2, AHL18, LOG8, AT4G30310, AT3G43358, MIR164b, ATRER1C1, GTC2, AT1G13485, AT4G33800, RGLG4, AT4G38340, AT1G64100,
AT3G62960, AT3G11930, CLE45, AT2G28390, AT1G54460, ACA10, AT1G56020, AT2G09992, AT4G12490, AT2G17990, AT5G65440, SRF6, AT1G03020, TT16, SYN4, AT4G32130, AT3G05980, TAS3, ARL2, AT1G17910, AT5G02700, AT2G07600, AT1G20680, AT5G09310, NAKR1,
AT3G21480, AT1G80060, AT2G27440, AT3G27120, AGL104, AT4G07990, AT3G59540, AT1G67050, AT1G31840, NAC3, NEK3, AT1G70220, AT3G56880, AT2G15840, AT5G23908, OCT1, AT4G27570, AT5G32450, WRKY25, AT3G56050, SCE1, RAV1, TPS2, AT2G21905, MIR858a,
SGT1A, PIT1, AT2G17830, UGT73C7, AT4G08450, AT4G18220, AT5G11760, MBP1, AT1G01180, AT1G46192, AT2G11030, AT3G50010, DAD2, AT2G04795, PUM13, Phox1, AT4G15750, AT3G28310, EMB2719, CYP72C1, FTSZ2-2, AT1G22885, MPK14, AT5G24870, AT2G10260,
AT3G43310, AT1G57760, AT3G29639, AT4G03420, ILR2, ARF18, AT5G35605, AT1G76720, AT1G54240, AT1G13605, AT2G01372, HB-3, AT1G69570, AT2G23450, LPP2, U2A', AT1G70100, GulLO4, APL4, AT1G33607, AT2G21780, AT5G38440, BZIP9, AT5G18005, BSK6,
AT4G03290, CYP707A4, MAP1A, BETAG4, AT2G38630, NHD1, AT2G44970, EXPA14, IBH1, ORC5, AT1G70949, ESD4, AT3G22800, AT5G53780, RAD50, MFDX2, Cand1, GAMMA-TIP, AT2G36730, AT3G46810, ICS2, AT2G41550, AT3G60260, AT2G25780, AT4G16030,
JAZ10, AT2G29270, AT1G43300, AT1G68500, AT5G23200, AT3G29769, AT3G09405, MRLK, AT5G13880, ECT6, AT1G79990, AT5G47180, AT3G15250, AT4G19420, TAF6B, XLG3, AT5G13410, AZG2, AT1G64610, AT5G35495, PRAF1, DREB2C, AT1G18530, AT4G04972, AT1G77540,
ATAUX2-11, AT3G14710, AT5G13240, GONST4, AT4G39760, AT2G34585, AT5G66658, AT5G45973, AT5G35420, AT5G02910, AT5G55620, AT1G48150, AT1G51610, AT5G37140, AT1G67120, AT2G42040, ATSDI1, LPR1, NRS/ER, PFD3, TRX2, LSH1, ATE1, AT2G31520, AT1G24577,
AT4G38200, AT4G14740, SK15, CHX24, TPS5, FP3, AT1G16520, AT1G47790, MFDX1, AT5G46890, AT5G57126, MIOX4, FIO1, PSBW, AT5G18220, PHT1;1, BZIP27, VPS22, LAC1, AT2G04700, AT4G32440, PME61, AT2G24310, AT4G19570, ROP2,
ABCC14, AT3G49450, AT1G80831, PDE135, AT1G61093, ZTL, MIR391, AT2G34020, AT1G61240, AT5G20760, AT4G37553, GPAT3, AT4G39230, AT5G57123, AT2G14793, MAP2B, UGT78D3, ARI2, AT3G26800, AT1G36250, AT5G40060, IPK2BETA, AT3G43170, AT2G47780, SPC98,
AT2G30460, LOJ, AT3G61185, AT5G20700, AT5G30390, LBA1, APM1, AT3G22530, PIP5K2, AT4G34950, AT1G02990, AT3G43315, AT1G74458, AT3G61790, UPL4, AT2G13590, AT5G55530, bZIP16, AT2G41960, ASB1, IAA8, AT2G16810, AT5G35341, AT5G42405, MYB6,
AT1G60640, CYP76C6, IP5PI, AT5G28600, AT2G44130, AT4G31790, VND1, ENODL18, AT3G50880, AT2G27180, AT1G20370, AT1G78730, AT3G50520, AT1G10820, AT1G68160, AT4G19410, AT3G58193, AT1G43665, AT5G44770, AT3G16940, AT3G45760, AT2G07362, AT2G35612, AT1G61165, AT2G31560,
AT5G24580, AT4G18900, AT2G43090, CESA9, PTB3, AT2G29790, AT4G35905, AT3G53403, AT2G05420, CYP71A23, PEN2, AT2G39130, CLC2, AT1G36942, BIM2, AT1G72690, NRPD2B, AT1G35450, AT4G23720, NRPD1A, AT3G59570, AT3G17900, PTM, AT1G05650, BGLU24,
AT3G45850, WES1, AT3G55677, QWRF3, AT2G31540, PHOS34, AT5G47730, AT5G58450, AT2G02630, AP2, VIK, AT5G51795, AT5G02950, AT1G69030, AT4G08550, AT3G46690, AT2G13720, AT5G35555, AT5G15254, AT5G54400, AT-HSFA7B, GSTU10, AT1G47340, AT3G55470, GLR2.1,
AT2G21045, MEE44, EDS5, AT2G03955, AT2G42140, HOS15, AT5G45320, AT1G52155, OFP14, AT5G12450, AT2G15800, AT5G18940, AT4G38480, MYB61, AT3G27520, EB1B, ESR1, AT1G30580, AT2G03291, HK1, EMB2743, SNOR77, AT1G50670, FAF3, XTH15,
AT5G38393, SPDS1, ATR, AT5G56060, CAF1, SRG1, CYCB1;3, CYP87A2, MYB74, PERK8, AT2G12640, AT3G44410, B73, AT2G34890, TRM21, TMT2, bHLH121, AT1G62370, AT2G45590, AT3G07115, AT4G37705, AT5G28823, MIR168a, MYB17, AT1G05910,
GP ALPHA 1, IGMT2, AT2G05110, UBC23, AT2G40720, GSTL3, SUVH1, AT1G23880, FUT11, UBP13, AT4G26980, AT5G64150, AT2G17477, SKIP6, AT2G05410, IRT3, AT2G24230, HB-7, AT5G63100, AT1G44382, AT1G04720, AT3G24360, NUDT9, AT5G63640, PGR3,
AT4G23740, VAP27-2, AT5G40570, AT3G56890, TRN2, AT2G43141, XPL1, SR1, CLE17, AT5G52901, EXL5, MYB78, AT1G19010, AT3G21710, ABCG39, SGR2, ABCA1, AT2G41590, B160, MYB11, AT2G44070, BRS1, LHCB2.2, WRKY21, SHW1
